# positive regulation of cholesterol storage (GO:0010886)

Organism: Homo sapiens
Source: miEAA, GO Annotations indirect mature

microRNAs (99):
hsa-miR-6784-3p hsa-miR-138-5p hsa-miR-6733-5p hsa-miR-6825-5p hsa-miR-26a-5p hsa-miR-3121-5p hsa-miR-499b-5p hsa-miR-615-3p hsa-miR-486-3p hsa-miR-125a-5p hsa-miR-324-5p hsa-miR-101-3p hsa-miR-26b-5p hsa-miR-125b-5p hsa-miR-19a-3p hsa-miR-365b-3p hsa-miR-544a hsa-miR-128-3p hsa-miR-6785-5p hsa-miR-7108-3p hsa-miR-6743-5p hsa-miR-582-5p hsa-miR-4644 hsa-miR-7112-5p hsa-miR-769-5p
hsa-miR-500b-3p hsa-miR-885-5p hsa-miR-4319 hsa-miR-4722-5p hsa-miR-92a-3p hsa-miR-5189-3p hsa-miR-6824-5p hsa-miR-365a-3p hsa-miR-29a-3p hsa-miR-501-5p hsa-miR-6883-5p hsa-miR-4688 hsa-miR-670-5p hsa-miR-106a-3p hsa-miR-3130-3p hsa-miR-5692a hsa-miR-767-5p hsa-miR-410-5p hsa-miR-4763-3p hsa-miR-1249-3p hsa-let-7b-5p hsa-miR-7151-5p hsa-miR-4793-3p hsa-miR-148b-3p hsa-miR-7113-3p
hsa-miR-34a-5p hsa-miR-7-5p hsa-miR-335-5p hsa-miR-155-5p hsa-miR-4329 hsa-miR-494-5p hsa-miR-6739-5p hsa-miR-502-5p hsa-miR-149-3p hsa-miR-4693-3p hsa-miR-877-5p hsa-miR-6869-5p hsa-miR-9-5p hsa-miR-3937 hsa-miR-4306 hsa-miR-4732-3p hsa-miR-5739 hsa-miR-659-3p hsa-miR-6859-3p hsa-miR-342-3p hsa-miR-5091 hsa-miR-877-3p hsa-miR-4324 hsa-miR-28-5p hsa-miR-218-5p
hsa-miR-185-5p hsa-miR-96-5p hsa-miR-6862-3p hsa-miR-6783-5p hsa-miR-1207-5p hsa-miR-331-3p hsa-miR-6721-5p hsa-miR-4728-5p hsa-miR-6738-3p hsa-miR-548p hsa-miR-4768-3p hsa-miR-3153 hsa-miR-645 hsa-miR-4786-5p hsa-miR-6504-3p hsa-miR-19b-3p hsa-miR-1226-3p hsa-miR-345-3p hsa-miR-223-3p hsa-miR-323b-5p hsa-miR-1911-5p hsa-miR-3610 hsa-miR-624-5p hsa-miR-450b-5p
